glutamate synthase activity
Arabidopsis thaliana, Gene Ontology annotations

Catalysis of the formation of L-glutamine and 2-oxoglutarate from L-glutamate, using NADH, NADPH or ferredoxin as hydrogen acceptors.

Identifier: GO:0015930
Parent terms: is a oxidoreductase activity, acting on the CH-NH2 group of donors
Child terms with annotated genes: glutamate synthase (NADH) activity (1); glutamate synthase (ferredoxin) activity (2)
Aspect: molecular function
Evidence codes: IBA biological aspect of ancestor; IEA electronic annotation

Genes annotated directly (3):
- GLT1 (NADH-dependent glutamate synthase 1): enables, IEA
- GLU2 (glutamate synthase 2): enables, IEA; IBA
- GLU1 (glutamate synthase 1): enables, IEA; IBA
